Transcription factor: HOXA9 (homeobox A9)
Species: Homo sapiens
Database: ChEA3 tissue library, adipose
Content: genes co-expressed with the factor in samples of this tissue

Co-expressed genes (300):
ZNF174, HSPA14, MRPS9, UCHL3, NDUFV2P1, ZNF57, NARS2, SLC30A5, RNF2, RP11-27I1.4, OVCA2, TMEM128, RNF185, POLDIP2, RP11-15H20.8, MGAT2, PRPF18, TSTD3P, ORC3, EXO5, RIOX1, PRIM2, MED27, RP11-111F5.5, THAP9,
POLR1H, IMPA1, MRPL35, HOXA7, SORD2P, ZNF256, MRPS31, SYNJ2BP-COX16, VMA12, EAF1, RP11-453E17.3, KDM8, C16orf46, CIBAR1, UBXN8, EMG1, ZNF410, CENPN, RP11-113D6.10, CFAP20, ZNF550, MRPL36, IFT70A, FTCDNL1, TSLP,
C3orf38, AASDHPPT, GCSHP5, RP11-834C11.7, IFT70B, ST3GAL1P1, LINC03124, MIPEP, ZDHHC4, RBFA, RP11-505K9.4, TEN1, ZNF596, HAUS2, H2BP2, CTD-2331H12.8, SERGEF, ALX3, CDYL2, ZNF816, MED8, ZNF468, MRPL46, MISFA, ZNF137P,
NOL12, ZNF729, OBI1, FAM86C1P, SLX1B, SVIL2P, RXYLT1, RP3-461F17.3, MTRF1L, MDP1, ADSL, RPSAP41, LRRC37A6P, DLGAP2, FAM86HP, RP11-464D20.2, NUP37, SNX18P26, SRP54-AS1, OSGEPL1, SMIM26, CH17-270A2.2, OFD1P6Y, SMIM10L2B, C6orf47,
TDH, ABHD16A, PSMD7, RPL23AP53, RAB3A, ZFP90, MRPS31P4, OR7E38P, WASHC2EP, RAMAC, GPN1, ZCCHC17, PTCHD3P1, PPP1R2, TPTE2P5, TMEM238L, CIMIP6, WASHC2FP, RP11-345F18.1, INTS12, MANEAL, RP11-96L14.7, RPL23AP74, H3P4, GPR61,
HMGB1P35, RP11-1221G12.2, MBLAC1, ELOA, BBOF1, DDN, RP11-104G3.2, MIPEPP3, SLC25A1P5, NUPR2, RP11-50E11.2, OR7E12P, SRA1, HOXA11, PA2G4, SLC16A6P1, ACOT6, AC093724.2, LRRC37A15P, ERLEC1P1, ERICH6, CWC15, CCDC192, SCAMP1, NBDY,
RP11-343C2.9, RP11-74C1.2, RP11-43F13.1, PEX5L, RP11-407P15.1, PARG, SMURF2P1, RP13-512J5.1, RP11-848P1.9, RP11-81A22.5, RP11-1415C14.4, CSPG4P5, RP11-611O2.3, RAET1G, SUV39H1, E2F4, ANG, ATE1OSP, FAM187A, GAPDHS, HNRNPCP2, HSFY2, RP4-614O4.11, CATSPERZ, RPL23AP1,
PPIEL, MED6, CTD-2547E10.6, SMIM2, CHMP4A, AC007389.1, CCNQ, FKBP4, UBE2L3, RP11-756A22.7, HNRNPCP3, AP002884.2, RP11-301M17.1, RPL23AP65, STRIP1, SPTLC1P1, RP11-65B7.2, RP5-875O13.6, ZNRF2P2, FAM238A, FAM86FP, GJA9, EIF2AK3, CTNNA2, AP003419.11,
AC004381.8, H3-7, TBCE, CDX1, CDIPTOSP, ANKRD18CP, DUXAP8, AC010547.9, DASS-23B5.1, ALKBH6, RP11-403F21.4, RP11-369J21.13, CR848007.2, RP11-23J9.6, LRRC7, RP11-123K3.4, BMS1P7, RP11-145E5.5, IFITM4P, SNUPN, KCNC2, RP11-119J18.1, UPK1A, DEFB109D, RPL13AP7,
AC005779.2, ZNF705EP, ADO, GRM5, ACMSD, RP11-727A23.1, CPLX3, YTHDF3, RP1-37E16.12, RP11-65N13.6, NUP210P3, HCG22, MS4A15, INHCAP, RFPL1, VPS11, LY6D, CALHM6, SORD, PFN1P6, FAM91A3P, RP11-346J10.2, RP11-467J12.4, ORAI3, NBPF5P,
CTD-2313N18.7, RP11-425L10.1, RP11-343C2.7, RPL23AP64, RP11-23J9.7, PRKRA, ZNF705A, RP11-303G3.6, RPL13AP25, FBXW10B, AGAP10P, FAM25A, RNY4P13, RP11-613H2.1, RPL7P42, CEACAM20, NUDT7, C3orf85, RP11-392E22.5, SNAPC5P1, LRIF1, UGT2B17, GLUD1P6, KCNK4, PPP1R2P1,
CTD-2285G11.1, MICE, DEFB109B, PGBD4P3, RP11-84A14.6, AMMECR1L, TMEM191C, RP11-404P21.9, PFN1P3, HNRNPA1P7, RPS9P1, AC016582.2, AC144568.4, XX-FW81066F1.2, ALPI, FTH1P16, LA16C-60H5.7, PFN1P4, ZC3HC1, PDE4DIPP4, LGALS9DP, SMIM10L2A, FAM91A1, CYP4A26P, RP11-55J15.2
